Gastritis
Homo sapiens, Enrichr library GeDiPNet 2023

Set type: genes associated with a disease
Resource: http://gedipnet.bicnirrh.res.in/

Genes (19):
- CASP10 (caspase 10)
- CDH1 (cadherin 1)
- CLASP1 (cytoplasmic linker associated protein 1)
- FAS (Fas cell surface death receptor)
- FASLG (Fas ligand)
- FOXP3 (forkhead box P3)
- IL1B (interleukin 1 beta)
- IL1RN (interleukin 1 receptor antagonist)
- JRK (Jrk helix-turn-helix protein)
- KRAS (KRas proto-oncogene, GTPase)
- LAMA1 (laminin subunit alpha 1)
- LRBA (LPS responsive beige-like anchor protein)
- PRKCD (protein kinase C delta)
- PSCA (prostate stem cell antigen)
- RASGRP1 (RAS guanyl releasing protein 1)
- RIPK1 (receptor interacting serine/threonine kinase 1)
- RNU4ATAC (RNA, U4atac small nuclear)
- SKIC2 (SKI2 subunit of superkiller complex)
- SKIC3 (SKI3 subunit of superkiller complex)
